Organism: Mus musculus
Source: miEAA, miRTarBase mature

microRNAs (4):
- mmu-miR-137-3p
- mmu-miR-214-3p
- mmu-miR-26a-5p
- mmu-miR-92a-3p

microRNA set: Ezh2
